Organism: Schizosaccharomyces pombe
Source: Gene Ontology annotations
Aspect: biological process
Evidence codes: IEA electronic annotation

Genes annotated directly (1):
- arg3: involved in, IEA

Further genes annotated to more specific terms (2):
aga1, arg6

GO term: ornithine metabolic process
The chemical reactions and pathways involving ornithine, an amino acid only rarely found in proteins, but which is important in living organisms as an intermediate in the reactions of the urea cycle and in arginine biosynthesis.
Identifier: GO:0006591
Synonyms: ornithine metabolism
Parent terms: is a non-proteinogenic amino acid metabolic process
Child terms with annotated genes: L-ornithine biosynthetic process (2)
